# PECAPJ41CLONED2

Organism: Homo sapiens
Source: Harmonizome dataset DepMap CRISPR Gene Dependency
Set type: cell line
Association: gene-cell line associations by sensitivity of cell line to gene knockdown
Measurement: relative cell proliferation

Oral Cavity Squamous Cell Carcinoma cell line (Cancer Dependency Map)

Genes (538):
ANKRD66, PLA2G2D, CRYBA4, FAM124A, CXCL16, CFAP157, ACYP1, SMIM14, NPHP1, WIPF3, SLC25A30, USP13, TAGLN, ZXDA, RGS10, SYT16, TMOD2, CBX7, H2BC1, RNASE10, ZNF33A, GOLM1, OR51A2, KDM4D, DOCK3,
CYP27A1, LRRC32, APLNR, FUT6, ARGFX, TMEM63C, NHSL1, MAT1A, CYP26B1, HNRNPH2, TMC1, DCD, TP53I13, RIPOR3, SLC5A4, TJP3, ELF4, SFTPD, NEXMIF, MS4A8, SNCAIP, BEX4, SPEM1, BCL2L11, RAP1GAP,
GALNT16, VRTN, SLC9A9, NEK11, NT5C1A, CYB561D2, HAND1, SLC24A4, AFF3, SLC52A1, NR6A1, CTSW, WSCD2, ARPC1B, IFIT2, SEMA3D, LMTK3, CDYL2, NEK2, TPRG1, SMTNL2, CACNA1G, ACBD5, ELFN2, ACOT2,
TBC1D31, RADIL, TMEM229B, AMPD1, CRTAC1, KCNK17, NFKBIZ, ZFP90, ZDHHC22, C10orf53, SPAG16, PON1, MEST, SLC25A17, IL1R2, LRRC8E, SHROOM1, ZNF655, NUSAP1, ANXA7, TTC24, RPRML, SEMA5B, SGCG, MATN4,
ALDH6A1, ITGA1, RNASE9, VMO1, CEBPD, CATSPER3, SPAG17, ADAM10, MMADHC, OR5A1, GUF1, UCN3, PACSIN1, SMYD5, NSUN7, GRM4, PAGE4, CCL14, CAPN5, MYF6, DRAM2, ADA2, ALG9, DAB2IP, MYBPC3,
ARFGEF3, TTC33, DMBX1, VWDE, POMT2, EFCC1, TTLL9, ZSCAN10, PNPLA1, ZDHHC3, BPIFA1, C1QL4, CCIN, NAB2, XPA, TSHB, KDR, NYNRIN, CTDSPL2, CACNG4, CNIH2, ABLIM2, RGCC, TTLL11, LGSN,
KIF1B, DUSP19, RABEP2, THAP8, VASN, KRT14, ARTN, STAC2, CCDC77, PTPN18, SERINC4, SIPA1, LGALS12, POFUT3, SSTR4, FOXB2, FCGR2A, HOXB3, RALGAPA1, PSAT1, SERPINB10, SPATA31A1, ZNF317, GABRA4, PATL2,
F13B, FBXO9, KCNIP3, ITM2A, ACADL, ZBED11, HORMAD2, LRRTM4, KCNE3, CRISP1, GRIN3A, DENND4B, CAMSAP1, LRRD1, TFR2, PCDHA11, ENOX1, CLEC4F, GYPC, MACROH2A2, DHRS4, TAF7L, ZKSCAN1, TULP1, C1QTNF6,
CCM2L, MIIP, GDF10, FBXO46, OR4P4, ZNF777, OR10G3, C20orf173, SPINK1, SMURF1, F3, PCDHGA3, ZBTB12, GFI1B, OSGIN2, TCF21, GRIPAP1, ZNF625, CKAP2, AKAP12, PTPN5, ZBTB8B, SLC9A3, EPHA10, SEPTIN4,
AP4S1, CCL19, CSGALNACT1, CRACR2A, PAGR1, ZNF668, ST7, NLRP2, DOCK4, TXNDC17, SPICE1, ZNF491, PRAME, VPS13B, KCNIP1, RBFOX1, PTGFRN, NMNAT2, AKAP6, ARRB1, CMSS1, STAU1, OSBPL5, UNC13D, YIPF5,
RIOK3, CXCR5, PTGER1, KLHL32, CNP, PTPN3, OR5M8, C10orf62, PMCH, APOL6, ZSCAN1, PABPC1L, DYDC2, NME6, NHEJ1, RCBTB2, CA7, BSCL2, SLC6A3, ZKSCAN2, C22orf15, SLC22A17, DRG1, POU3F2, HTRA2,
CLCC1, SEMA4A, CDKL3, NYX, NGB, PEX14, NOTCH3, YPEL3, MANBAL, CABP4, ANKRD53, LHFPL1, LYPLA1, SLC6A6, PABPN1L, SLAMF1, MYL7, DQX1, PRG2, HENMT1, RHOBTB1, FAM47A, KCNA3, ADAM11, ABCD1,
CCDC51, LBP, ZSWIM5, DTWD2, APOL2, TXNDC16, ZNF697, GDF6, SPATA12, PTGFR, PCM1, SOFU1, B9D1, BIN1, TAC4, ZNF844, CRACDL, TMEM63B, RTN1, TF, TM4SF5, SLFN12L, TEKTL1, TAF11, STK40,
ALOX12, CD300LD, IL17B, SLC12A4, CFAP221, NPHS2, EFHC1, PEX16, MSMB, NKAIN1, SLC43A1, APBB1, E2F1, OR5H14, ACOT8, SCPEP1, SESN3, OXSM, KIAA0232, PLEKHA8, NAA40, AGPAT2, RB1CC1, KRT32, BACE2,
C15orf40, MRO, IKBKG, SEPTIN14, RAB6B, SCN8A, GGT5, ZC3H4, CYP4X1, FGB, POC1A, ZNF223, GNG3, YPEL1, B3GALT4, PEX6, RFXAP, HILPDA, PAXIP1, PLCB3, AKR1A1, ARFGAP2, DPH6, CDKN3, CALM3,
GUCA2B, CABYR, TMIGD1, CST9L, PNMT, BNIP5, DOLPP1, FBXO17, CD53, SPRING1, HCN1, SPATA2, RHOXF1, MAP3K11, PATJ, POLE4, PCTP, PTTG1IP, HHLA2, CHST1, EFNA4, PCDHA2, CSF3, SYCE1L, HK2,
H4C7, ITGB1, BARHL2, ACCSL, FSTL4, RNF2, CASTOR1, IL1RN, POGLUT2, CPT1A, LRRC25, NEK1, TRIM62, PLXNA2, RUNDC3A, ZC3H11D, SGIP1, LY6G5B, LILRB3, SHLD2, NLGN3, KLC4, CRTC2, GJB2, EPHX2,
IGF2BP2, DPM2, PRSS3, DLEU7, TEX35, RTN2, RBMS2, WDR93, TMEM259, PRR23A, CDH3, NTS, PTGDR2, LMO7, ZNF688, KLLN, KEAP1, CDH18, SPG11, SREBF1, NR0B1, CA13, RAB15, SORT1, PDE2A,
FGF3, IL2RB, MTMR4, GRID1, MTAP, ESCO2, TMEM121B, CDC42SE2, EFNB3, ADGRV1, CD82, SNRPN, RPL41, UCN, RNASEL, CLEC4E, PHF2, UBE2D2, DHRS13, CD5, PCDHGA12, AQP2, MIOX, JADE3, IER3IP1,
UQCR11, SPOP, CUL5, GCG, SEPTIN5, PALM3, CEACAM3, CCDC85A, ALKBH6, DHX29, RAD52, ADAM33, FBXO34, TEX29, GCAT, EHD3, RNF157, TAF4, RFC1, BRPF3, SIRAL2, IRGQ, ALDH1L2, ZNF629, SFRP2,
ZPBP2, HSBP1, ASTN2, GPR174, CNTFR, ACTL7A, COA8, CPXM2, TAS2R7, SNX1, STYXL1, ELMOD3, IMPACT, TMEM59L, YWHAG, NFYA, THBS1, DDA1, SLC22A6, SLC1A4, ARL9, HLTF, SHC1, ANAPC13, MAN2C1,
TRH, NEK4, YIPF7, KHDRBS1, COL19A1, GNRH2, OMP, EMP1, APC2, CCDC78, FGF10, ZNF253, GGA1

Link: https://depmap.org/portal/cell_line/ACH-000732
